Organism: Mus musculus
Source: PanglaoDB
Organ: GI tract
Germ layer: Endoderm

Canonical markers (47):
- Ffar4 (free fatty acid receptor 4)
- Pyy (peptide YY)
- Gal (galanin and GMAP prepropeptide)
- Gnat3 (G protein subunit alpha transducin 3)
- Nucb2 (nucleobindin 2)
- Glp2r (glucagon-like peptide 2 receptor)
- Neurog3 (neurogenin 3)
- Sst (somatostatin)
- Arx (aristaless related homeobox)
- Scn3a (sodium channel, voltage-gated, type III, alpha)
- Glp1r (glucagon-like peptide 1 receptor)
- Vegfa (vascular endothelial growth factor A)
- Chga (chromogranin A)
- Ffar3 (free fatty acid receptor 3)
- Insl5 (insulin-like 5)
- Nts (neurotensin)
- Nkx2-2 (NK2 homeobox 2)
- Pax6 (paired box 6)
- Afp (alpha fetoprotein)
- Ghrl (ghrelin)
- Tas1r2 (taste receptor, type 1, member 2)
- Isl1 (ISL1 transcription factor, LIM/homeodomain)
- Pcsk1 (proprotein convertase subtilisin/kexin type 1)
- Vwa5b2 (von Willebrand factor A domain containing 5B2)
- Scgn (secretagogin, EF-hand calcium binding protein)
- Gast (gastrin)
- Tac1 (tachykinin 1)
- Gpr119 (G-protein coupled receptor 119)
- Enpp2 (ectonucleotide pyrophosphatase/phosphodiesterase 2)
- Gcg (glucagon)
- Alcam (activated leukocyte cell adhesion molecule)
- Chgb (chromogranin B)
- Sstr2 (somatostatin receptor 2)
- Rimbp2 (RIMS binding protein 2)
- Neurod1 (neurogenic differentiation 1)
- Gfra3 (glial cell line derived neurotrophic factor family receptor alpha 3)
- Mc4r (melanocortin 4 receptor)
- Cpe (carboxypeptidase E)
- Trpa1 (transient receptor potential cation channel, subfamily A, member 1)
- Gip (gastric inhibitory polypeptide)
- Fabp5 (fatty acid binding protein 5, epidermal)
- Iapp (islet amyloid polypeptide)
- Ffar1 (free fatty acid receptor 1)
- Cck (cholecystokinin)
- Tas1r3 (taste receptor, type 1, member 3)
- Sct (secretin)
- Npsr1 (neuropeptide S receptor 1)

Cell type: Enteroendocrine cells
